Archocentrus centrarchus: curated Gene Ontology annotations
Source: UniProt-GOA
Evidence codes: ISS sequence or structural similarity

mitochondrial inner membrane (cellular component, GO:0005743)
- mt-cyb (Cytochrome b): located in, ISS
